microRNA set: LINC00690
Species: Homo sapiens
Database: miEAA, NPInter precursor

microRNAs (2):
- hsa-mir-181c
- hsa-mir-181d
